Organism: Homo sapiens
Source: Harmonizome dataset HuBMAP ASCT+B Annotations
Set type: cell type
Association: gene-cell type associations from curated genetic association studies
Measurement: association by various assays and literature curation

Genes (7):
CD19, FCER2, IL4R, KRT20, MS4A1, TCL1A, YBX3

Gene set: Spleen_CT1_Naive B Cell
Link: http://purl.obolibrary.org/obo/CL_0000788
